Organism: Homo sapiens
Source: RegNetwork

Targets (4):
- LMO4 (LIM domain only 4)
- LMO1 (LIM domain only 1)
- CSRP3 (cysteine and glycine rich protein 3)
- LMO2 (LIM domain only 2)

Regulator: NHLH1 (nescient helix-loop-helix 1)
